Organism: Caenorhabditis elegans
Source: WormEnrichr library Phenotypes WormBase 2018
Set type: genes associated with a phenotype

Genes (305):
aars-2, aco-2, acs-1, adr-1, agef-1, algn-2, aos-1, asb-1, atad-3, atp-1, atp-3, atp-4, B0250.3, bath-44, bcas-2, bud-31, C01B9.1, C02F5.12, C05C8.7, C14C11.4, C36A4.4, C37C3.2, C49A9.9, C56A3.10, C56A3.8,
C56A3.9, cal-6, cap-1, cars-1, cars-2, ccf-1, ccm-3, cct-1, cct-2, cct-4, cct-5, cct-6, cct-7, cct-8, cdc-25.1, cdc-26, cdk-1, chc-1, clec-208, cmd-1, cogc-2, cogc-4, copb-2, cwf-19L2, cyb-1,
cyb-3, cyc-2.1, D2005.1, dad-1, dhc-1, dhc-3, dlc-1, dyn-1, E02H9.3, ect-2, eef-1G, eef-2, egg-4, egg-5, egl-45, eif-1, eif-2Bdelta, eif-2beta, eif-2gamma, eif-3.B, eif-3.D, eif-3.E, emc-2, erfa-3, erm-1,
etr-1, exos-9, F01G10.9, F10E7.3, F15D3.4, F21D12.2, F21D5.7, F22G12.3, F23H11.2, F29C6.1, F29G6.1, F32D8.13, F32D8.5, F38A1.8, F40H6.6, F46A8.3, F59C6.12, F59H6.3, fars-1, fbxa-215, fkh-6, fos-1, gars-1, gck-1, gfat-2,
gld-1, gna-2, hmg-3, hsp-1, hsp-4, hst-1, ifet-1, iff-1, ify-1, ima-3, ints-4, inx-14, inx-8, inx-9, itr-1, K06B9.2, kars-1, kdp-1, kin-19, lam-1, lam-2, let-526, let-70, let-754, let-765,
let-767, lgc-46, lpd-7, mam-4, mcm-6, mdt-17, mdt-19, mfsd-13.2, mig-22, mog-7, mua-3, nars-1, ndub-10, nhr-23, nhr-25, nmy-2, noca-1, nol-56, npp-10, npp-7, nspb-1, nspb-2, nspb-3, nspb-4, nspb-5,
nssp-34, nud-1, oma-1, ostd-1, paa-1, pab-1, pap-1, pas-3, pas-4, pas-5, pas-6, pbs-1, pbs-2, pbs-3, pbs-4, pbs-5, pbs-6, pbs-7, pcf-11, pdha-1, perm-2, perm-4, perm-5, pes-8, pgm-3,
pigb-1, pnk-1, pop-1, pqn-80, puf-3, R09E10.6, R186.3, R186.8, rab-5, ran-1, ran-2, ran-3, rars-1, rbx-1, rga-3, rhgf-3, rho-1, ribo-1, rig-6, rmd-1, rme-8, rnp-4, rnr-1, rnr-2, rpb-11,
rpc-2, rpc-25, rpl-10L, rpl-11.1, rpl-14, rpl-18A, rpl-19, rpl-21, rpl-22, rpl-23, rpl-23A.2, rpl-24, rpl-3, rpl-30, rpl-35, rpl-36A, rpl-4, rpl-5, rpl-6, rpl-7, rpl-7A, rpl-8, rpl-9, rplp-0, rpn-1,
rpn-2, rpn-3, rpn-6.1, rpn-7, rps-10, rps-17, rps-24, rps-26, rps-29, rps-5, rps-6, rps-7, rpsa-1, rpt-1, rpt-3, rpt-4, rpt-5, sar-1, sec-12, sec-23, sec-24.2, sec-61.A, sly-1, sna-3, snfc-5,
snr-1, snr-4, snr-6, snx-14, spcs-1, spg-7, spin-2, spk-1, sptf-3, sqst-5, srpa-68, srz-23, stt-3, syx-18, syx-4, T02H6.11, T07A9.14, T07D10.8, T07G12.8, tads-1, tag-335, tat-5, tba-1, tbg-1, tbx-33,
timm-23, tkr-3, tln-1, tpxl-1, txdc-9, uba-1, ubq-1, unc-32, use-1, utp-14, vab-15, vha-1, vha-12, vha-16, vha-17, vha-2, vtip-1, W02A11.6, Y39B6A.49, Y41E3.1, Y51H7C.41, Y54G2A.15, Y54H5A.2, Y57E12AL.6, Y57G7A.5,
Y73B3A.18, Y75B12A.1, ZC247.1, ZC434.4, zmp-2

Set: germ cell compartment morphology variant WBPhenotype:0001969
